Organism: Mus musculus
Source: Rat Genome Database disease ontology annotations
Evidence codes: EXP inferred from experiment

Genes annotated directly (1):
- a (nonagouti): EXP from CTD PMID:32937126

Disease: Furunculosis
A persistent skin infection marked by the presence of furuncles, often chronic and recurrent. In humans, the causative agent is various species of STAPHYLOCOCCUS. In salmonid fish (SALMONIDS), the pathogen is AEROMONAS SALMONICIDA.
Identifier: DOID:9002053
Synonyms: Boils; Furuncle; Furuncles; Furunculoses
Parent terms: is a Fish Diseases; is a Staphylococcal Skin Infections
